NoRC negatively regulates rRNA expression
Rattus norvegicus, Reactome, Enrichment Map gene sets

Identifier: R-RNO-427413.1
Note: members projected from human orthologs

Genes (19):
ENSRNOG00000062927, ENSRNOG00000066901, H2ab2, H2ac10, H2ac18, H2ac4, H2aj, H2ax, H2az2, H2bc1, H2bc12, H2bc27, H3c15, H3f3b, H4c1, Hist1h2bc, Hist1h2bo, Hist1h2bq, Mbd2
